Organism: Rattus norvegicus
Source: Alliance of Genome Resources disease annotations
Evidence codes: IEA electronic annotation

Associated genes (1):
- Wls (Wnt ligand secretion mediator): implicated via orthology, IEA based on WLS (Hsa), Wls (Mmu)

Disease: Zaki syndrome
A syndrome characterized by developmental delay, progressive microcephaly, short stature, and dysmorphic features including sparse scalp hair, cupped ears, wide nose and mouth, short philtrum, and high-arched palate that has material basis in homozygous or compound heterozygous mutation in the WLS gene on chromosome 1p31.3. Additional variable features may include ocular, skeletal, cardiac, and renal anomalies.
Identifier: DOID:0070473
Synonyms: MICROCEPHALY, PROGRESSIVE, WITH DEVELOPMENTAL DELAY, CUPPED EARS, AND DYSMORPHIC FEATURES; WLS-RELATED CONDITION; WLS SYNDROME; ZKS
Parent terms: is a autosomal recessive disease; is a microcephaly; is a syndrome; is a Congenital Abnormalities; is a Dwarfism; is a Developmental Disabilities
